Notch signaling pathway
Homo sapiens, Enrichr library BioPlanet 2019

Set type: genes taking part in a curated pathway
Resource: https://tripod.nih.gov/bioplanet/

Genes (121):
- CTBP2 (C-terminal binding protein 2)
- EP300 (EP300 lysine acetyltransferase)
- NOTCH1 (notch receptor 1)
- SGCG (sarcoglycan gamma)
- KAT2A (lysine acetyltransferase 2A)
- DNM1 (dynamin 1)
- MFAP2 (microfibril associated protein 2)
- RING1 (ring finger protein 1)
- HIF1A (hypoxia inducible factor 1 subunit alpha)
- NUMBL (NUMB like endocytic adaptor protein)
- STAT3 (signal transducer and activator of transcription 3)
- DVL3 (dishevelled segment polarity protein 3)
- NUMB (NUMB endocytic adaptor protein)
- DLK1 (delta like non-canonical Notch ligand 1)
- DTX3 (deltex E3 ubiquitin ligase 3)
- MIB1 (MIB E3 ubiquitin protein ligase 1)
- PIK3R1 (phosphoinositide-3-kinase regulatory subunit 1)
- LCK (LCK proto-oncogene, Src family tyrosine kinase)
- TLE1 (TLE family member 1, transcriptional corepressor)
- DNER (delta/notch like EGF repeat containing)
- NOTCH2 (notch receptor 2)
- CNTN1 (contactin 1)
- DLL4 (delta like canonical Notch ligand 4)
- RBPJL (recombination signal binding protein for immunoglobulin kappa J region like)
- ADAM10 (ADAM metallopeptidase domain 10)
- SSPOP (SCO-spondin, pseudogene)
- JAK2 (Janus kinase 2)
- RAB11A (RAB11A, member RAS oncogene family)
- FBXW7 (F-box and WD repeat domain containing 7)
- APH1B (aph-1B gamma-secretase subunit)
- LFNG (LFNG O-fucosylpeptide 3-beta-N-acetylglucosaminyltransferase)
- PIK3R2 (phosphoinositide-3-kinase regulatory subunit 2)
- FHL1 (four and a half LIM domains 1)
- AKT1 (AKT serine/threonine kinase 1)
- JAG2 (jagged canonical Notch ligand 2)
- CUL1 (cullin 1)
- CDKN1A (cyclin dependent kinase inhibitor 1A)
- EFNB2 (ephrin B2)
- NCSTN (nicastrin)
- ENO1 (enolase 1)
- ADAM12 (ADAM metallopeptidase domain 12)
- CFLAR (CASP8 and FADD like apoptosis regulator)
- BIRC3 (baculoviral IAP repeat containing 3)
- KAT2B (lysine acetyltransferase 2B)
- NEURL1 (neuralized E3 ubiquitin protein ligase 1)
- HDAC1 (histone deacetylase 1)
- CNTN6 (contactin 6)
- NOTCH3 (notch receptor 3)
- FURIN (furin, paired basic amino acid cleaving enzyme)
- HEY1 (hes related family bHLH transcription factor with YRPW motif 1)
- CREBBP (CREB binding lysine acetyltransferase)
- CSHL1 (chorionic somatomammotropin hormone like 1)
- MFNG (MFNG O-fucosylpeptide 3-beta-N-acetylglucosaminyltransferase)
- MAML1 (mastermind like transcriptional coactivator 1)
- CSF1R (colony stimulating factor 1 receptor)
- ITCH (itchy E3 ubiquitin protein ligase)
- MYC (MYC proto-oncogene, bHLH transcription factor)
- DLL3 (delta like canonical Notch ligand 3)
- GATA3 (GATA binding protein 3)
- MFAP5 (microfibril associated protein 5)
- SNW1 (SNW domain containing 1)
- RBBP8 (RB binding protein 8, endonuclease)
- DTX3L (deltex E3 ubiquitin ligase 3L)
- NFKB1 (nuclear factor kappa B subunit 1)
- BCL2L1 (BCL2 like 1)
- MAGEA1 (MAGE family member A1)
- CCNC (cyclin C)
- JAG1 (jagged canonical Notch ligand 1)
- NOTCH4 (notch receptor 4)
- NRARP (NOTCH regulated ankyrin repeat protein)
- CBL (Cbl proto-oncogene)
- MAPT (microtubule associated protein tau)
- CDK8 (cyclin dependent kinase 8)
- CTBP1 (C-terminal binding protein 1)
- MAML3 (mastermind like transcriptional coactivator 3)
- HES1 (hes family bHLH transcription factor 1)
- DTX4 (deltex E3 ubiquitin ligase 4)
- NCOR2 (nuclear receptor corepressor 2)
- HDAC2 (histone deacetylase 2)
- RFNG (RFNG O-fucosylpeptide 3-beta-N-acetylglucosaminyltransferase)
- ADAM17 (ADAM metallopeptidase domain 17)
- POFUT1 (protein O-fucosyltransferase 1)
- DLL1 (delta like canonical Notch ligand 1)
- NCOR1 (nuclear receptor corepressor 1)
- YY1 (YY1 transcription factor)
- TNF (tumor necrosis factor)
- KDM1A (lysine demethylase 1A)
- DTX2 (deltex E3 ubiquitin ligase 2)
- MYCBP (MYC binding protein)
- KCNJ5 (potassium inwardly rectifying channel subfamily J member 5)
- HES6 (hes family bHLH transcription factor 6)
- SKP2 (S-phase kinase associated protein 2)
- SPI1 (Spi-1 proto-oncogene)
- DVL2 (dishevelled segment polarity protein 2)
- HEYL (hes related family bHLH transcription factor with YRPW motif like)
- PSEN1 (presenilin 1)
- CCND1 (cyclin D1)
- SAP30 (Sin3A associated protein 30)
- GSK3B (glycogen synthase kinase 3 beta)
- PTCRA (pre T cell antigen receptor alpha)
- PSENEN (presenilin enhancer, gamma-secretase subunit)
- MAML2 (mastermind like transcriptional coactivator 2)
- SRC (SRC proto-oncogene, non-receptor tyrosine kinase)
- CIRSR (corepressor of RBPJ and splicing regulator)
- IGHM (immunoglobulin heavy constant mu)
- APH1A (aph-1A gamma-secretase subunit)
- IL4 (interleukin 4)
- HEY2 (hes related family bHLH transcription factor with YRPW motif 2)
- TMPRSS11D (transmembrane serine protease 11D)
- DVL1 (dishevelled segment polarity protein 1)
- SKP1 (S-phase kinase associated protein 1)
- LNX1 (ligand of numb-protein X 1)
- PSEN2 (presenilin 2)
- INPP5K (inositol polyphosphate-5-phosphatase K)
- RBPJ (recombination signal binding protein for immunoglobulin kappa J region)
- EPS15 (epidermal growth factor receptor pathway substrate 15)
- HES5 (hes family bHLH transcription factor 5)
- SPEN (spen family transcriptional repressor)
- DTX1 (deltex E3 ubiquitin ligase 1)
- MARK2 (microtubule affinity regulating kinase 2)
- CR2 (complement C3d receptor 2)
